# heterophilic cell-cell adhesion via plasma membrane cell adhesion molecules (GO:0007157)

Organism: Danio rerio
Source: FishEnrichr library GO Biological Process 2018
Set type: genes annotated to a Gene Ontology biological process

Genes (21):
- crb1 (crumbs cell polarity complex component 1)
- crb2a (crumbs cell polarity complex component 2a)
- crb2b (crumbs cell polarity complex component 2b)
- igsf21a (immunoglobin superfamily, member 21a)
- igsf21b (immunoglobin superfamily, member 21b)
- jag2b (jagged canonical Notch ligand 2b)
- nectin1a (nectin cell adhesion molecule 1a)
- nectin1b (nectin cell adhesion molecule 1b)
- nectin3b (nectin cell adhesion molecule 3b)
- nectin4b (nectin cell adhesion molecule 4b)
- notch1b (notch receptor 1b)
- pvrl2l (PVR cell adhesion molecule related 2 like)
- si:ch211-141e20
- si:ch211-214p13
- si:ch211-222f23
- si:ch73-22o12
- si:dkey-237h12
- si:dkey-34l15
- tenm1 (teneurin transmembrane protein 1)
- tenm3 (teneurin transmembrane protein 3)
- tenm4 (teneurin transmembrane protein 4)
